Organism: Homo sapiens
Source: Harmonizome
SNP-phenotype associations curated by ClinVar users from various sources

Left ventricular noncompaction 7: MIB1
Kabuki make-up syndrome: KMT2D
  Kabuki syndrome (KS) is a multiple congenital anomaly syndrome characterized by typical facial features, skeletal anomalies, mild to moderate intellectual disability and postnatal growth deficiency. (Orphanet Rare Disease Ontology, Orphanet_2322)
CARD11 immunodeficiency: CARD11
Multiple joint dislocations, short stature, craniofacial dysmorphism, and congenital heart defects: B3GAT3
Distal hereditary motor neuronopathy type 2B: HSPB1
Ciliary dyskinesia, primary, 9: DNAI2
Charcot-Marie-Tooth disease, type IB: MPZ
Hypogonadotropic hypogonadism 17 with or without anosmia: SPRY4
Parkinson disease 14: PLA2G6
3-methylglutaconic aciduria type V: DNAJC19
Distal spinal muscular atrophy, autosomal recessive 4: PLEKHG5
Methionine adenosyltransferase deficiency, autosomal recessive: MAT1A
Deficiency of iodide peroxidase: TPO
Single upper central incisor: SHH
Deafness, autosomal recessive 9: OTOF
Optic Atrophy Type 1: OPA1
Mental retardation and microcephaly with pontine and cerebellar hypoplasia: CASK
Stickler syndrome, type 3: COL11A2
Spinocerebellar ataxia, autosomal recessive 12: WWOX
Acute intermittent porphyria: HMBS
Cortical dysplasia, complex, with other brain malformations 5: TUBB2A
Leiner disease: C5
Hurler syndrome: IDUA
  A mucopolysaccharidosis characterized by a deficiency of the lysosomal enzyme alpha-L-iduronidase. (Human Disease Ontology, DOID_12802)
Mephenytoin, poor metabolism of: CYP2C19
Benign familial neonatal-infantile seizures: SCN2A
Pancreatic agenesis and congenital heart disease: GATA6
Myopathy, myosin storage: MYH7
SCID due to ADA deficiency, delayed onset: ADA
Glutamine deficiency, congenital: GLUL
Mental retardation, X-linked, syndromic, Hedera type: ATP6AP2

Collection: ClinVar Gene-Phenotype Associations
